PI3K AKT activation
Rattus norvegicus, Reactome, Enrichment Map gene sets

Identifier: 10184997
Note: members projected from human orthologs

Genes (9):
Irs1 Irs2 Ngf Ntrk1 Pik3ca Pik3cb Pik3r1 Pik3r2 Rhoa
